PMC10290283-biol-2022-0622-sm3.pdf-172-TYRO3 TYRO3
Homo sapiens, Enrichr library Rummagene kinases

Study: PMC10290283
Set type: gene sets mined from supplementary tables of open-access papers
Resource: https://rummagene.com/

Genes (37):
AVPI1 B4GALT6 CBY1 CDYL2 CHRDL2 COPS9 CRAT CRYAB CYP4X1 DDX21 EMX2 GSTO2 HAND2 HAX1 JUP KIF18B MAPT MRPS30 MRTFA NAA60 NFIL3 PCDHA7 PCDHA9 PITPNM3 PREP
PSMC4 RAB40A RAB40AL RAB40B RFX3 RNF10 RNF214 S100A4 SAP30L SFXN1 SOCS7 TTLL2
